# Ectopic pregnancy

Organism: Homo sapiens
Source: Enrichr library Rare Diseases GeneRIF Gene Lists
Set type: genes associated with a disease
Resource: https://www.ncbi.nlm.nih.gov/gene/about-generif

Genes (168):
OLFM1, MT3, CHRNA7, ITGB1, IKBKB, INHBB, ITGA2, MMP7, MAD1L1, SELL, AKT1, RUNX2, MBL2, CXCL8, TRO, IDO1, MIR145, MITF, IL1RN, VHL, PTGS2, ERVFRD-1, GNAS, ITGB3, SWAP70,
CCL5, CTNNB1, ERBB2, WNT11, CXCR4, IL1B, ADM, TLR2, FGF8, CGB3, BDKRB2, MYC, HESX1, INS, AHR, VEGFA, LIF, PGF, CYP27B1, GATA3, PRAP1, ADIPOQ, MMP9, NUTF2, NUMA1,
CXCL12, CASR, MAPK14, PROKR2, CXCR2, LIN28B, GDF15, ROR2, PTPRJ, PTGER4, GNRHR, BTG2, MIR210, LVRN, CKB, LIFR, HOXA11, SLPI, HPSE, ERVW-1, ADAM12, SOX2, PDPN, INHA, CKM,
TLE1, IL6, PROKR1, ACE2, BSCL2, NTRK2, LGALS3, PGR, CTBP1, ANGPT1, FANCL, PROP1, FASLG, PPP1R13B, CFTR, PTGER2, CDH1, DLL1, ESR1, TLR4, CCNB1, SET, SLIT2, INHBA, DKK1,
MOG, MAPK3, MUC1, PROK1, FLT1, PLK1, FAAH, SFRP4, LEP, SPHKAP, TGFB1, CXCR1, C19orf33, PTF1A, CTH, BDNF, SCGB1A1, MIR212, KIF7, STAT3, PLAC1, NANOG, ANGPTL1, SRD5A1, TUBB2B,
GCM1, MTA1, CNR1, SP3, ITGA4, NOS2, CRISP3, IL15, MIR199B, ABCG2, MAPK1, GATA2, SCARA5, ANGPT2, AQP9, NFKB1, ITGA1, PI3, MMP1, MIF, XIAP, CBS, EBAG9, TLE3, MIR34A,
TNF, MUC16, GNRH1, PAEP, IL1R1, MIR132, IGSF1, WNT16, HIF1A, ROBO1, TFRC, RAN, AGT, CRH, TNFSF10, PRL, LGALS1, CGA
